Organism: Homo sapiens
Source: ChEA3 tissue library, urinary
Content: genes co-expressed with the factor in samples of this tissue

Co-expressed genes (300):
THRA, PEX5, DCAF11, ZBTB22, PDK2, USP19, RP5-1187M17.10, MPND, HSD17B8, OGDH, DYNLL2, HDAC11, ROGDI, UBXN6, ZNF513, FKBP8, CCDC106, CBX7, MACROD1, PC, NDUFV1, IQSEC2, UBB, SOWAHA, BCKDHA,
TEF, SPEF1, TRPV4, C8orf82, ZER1, DMTN, GLYR1, ZC3H7B, SLC25A10, SPHK2, SNTA1, ACTR1B, LRPAP1, HDAC5, CLUH, ASB13, CLPTM1, CADM4, C16orf86, ESRRA, ASS1, ACBD4, SEPHS2, SLC25A11, ACADS,
SELENBP1, RAB3IL1, AKR7A2, NAGLU, TKFC, RILP, GHDC, HMGCL, GLIS2, ALDH8A1, VPS37D, CASKIN2, RNF10, LDHD, TMEM150A, CDIPT, GNG7, PGRMC1, CTDSP1, TNFSF12, FUZ, MXD4, WDTC1, NR1H2, TST,
SYNGR1, NUCB1, RXRB, MAPK4, BX842568.1, ACSS1, SCRN2, ACO2, GALNT18, SAP30L, IPO13, CTSF, PCCB, AOC1, SIRT3, RAB11FIP3, B4GAT1, EEFSEC, MMUT, IDH3G, FAM222A, IDH2, KLC4, INO80B, PEPD,
ECI1, GALK1, LRRC73, HDHD3, PLEKHB1, REEP6, ALAD, CENPB, HADH, MIR1199, APBB1, PNMA6A, C1orf115, DNPH1, QDPR, SETD3, GRAMD4, HACL2, PRX, RING1, FAM50B, SLC25A42, ENTPD8, VEGFB, RAB5C,
HNF4A, PRR5, EMX1, NFE2L1, EVI5L, FN3K, ZDHHC1, GLB1L2, KCNK5, PCYT2, NGEF, WBP1, TBC1D13, AKR1A1, ALPL, NRTN, KAT5, SARDH, RNF208, NT5C1A, CAMSAP3, RAB17, NHERF2, PACSIN2, DUSP9,
SLC25A5, DGCR6L, ATG4D, LHPP, AIP, PCSK1N, IRF2BP1, SPATA2L, ALDOB, HPN, TOM1, SLC25A1, GJB1, ABCD1, USP2, ZFAND3, KLF9, RUSF1, MAFA, GLTPD2, ARAF, PALM, SLC34A3, ESPN, TMEM176A,
USH1C, STK16, SOD3, KANK3, CLYBL, DNAJB2, ALKBH5, AMN, MOCS1, PPP2R5B, DLST, RP11-89K18.1, SLC2A4RG, SYPL2, SELENOO, ADAMTSL2, TMEM132E, RP11-80H5.5, ZBTB42, SLC25A4, KHK, USP20, DNAL4, APOE, SLC34A1,
RENBP, GCDH, RETREG2, CACFD1, COQ8A, ETFA, IL17RC, CSDC2, TAOK2, TMEM129, DHRS4, TAF6L, TEKTIP1, SLC43A2, GGT6, GUCD1, FAAH, USF2, ARL8A, CISD3, PDHA1, ULK3, CDADC1, SLC27A2, HAAO,
FOLR1, SLC39A5, SLC7A8, PALM3, CRAT, PIP4P1, MSRA, TBC1D9B, ECH1, CYS1, HNF1A, SLC33A2, NAPA, DRC4, TTC38, TPRN, TSPAN9, CHDH, ASPDH, DENND1C, VWA1, FCGRT, KIF1C, GATM, PSKH1,
EXOC3L2, MTCH1, PRR35, CD8B2, MIOX, GPD1, TMEM86A, MCRIP2, ECHS1, CDHR5, GAA, SDF4, ATP5F1B, FAM151A, ABHD17A, PAOX, GRINA, SERPINF2, CRYL1, AVP, SLC5A11, TRIM8, APEH, PRODH2, FECH,
HSD17B14, ZNF837, MAF1, BORCS6, OTUD5, ALG12, STARD10, IDH3B, PIGQ, ANTKMT, RP11-736N17.9, BAIAP2L2, MOB2, STPG3, AP2A2, POR, AUH, ZNF358, TMEM174, SLC25A6, UPF1, SUSD2, DPEP1, SLC25A23, ANKRD24

Transcription factor: FOXO4 (forkhead box O4)
